# POU2F2 (POU class 2 homeobox 2)

Organism: Homo sapiens
Source: ChEA3 tissue library, skin
Content: genes co-expressed with the factor in samples of this tissue

Co-expressed genes (300):
BMERB1, AMZ1, CTD-2195M18.2, CTB-10G5.1, CTD-2017D15.1, RP11-328J14.2, HPR, RP11-766H1.1, PCMTD1P7, SIRT3, AC074141.1, CYCSP55, CTC-329H14.1, RP11-1259L22.2, CYCSP23, ALG1L12P, DKK3, PROS2P, PLIN3, ST3GAL3, OSGIN1, PERM1, RPL37P15, DSE, RGS3,
ABHD14B, RP11-170N16.2, NT5E, AC005094.2, MGLL, CD82, BCS1L, TMEM158, RPL7L1P9, NCKAP5L, RP11-844G16.1, PPP1R18, LRFN3, MBOAT7, RP11-486M3.3, CAPN2, ECE1, SLC61A1, CHAMP1, EHD2, MSRB2, TMEM256-PLSCR3, CDH4, PRR5L, ENG,
TNIP1, DHRS4L2, EVA1B, RAB11FIP5, LTBP2, ZYX, ACTN1, TRNP1, RP11-77K12.1, CKAP4, C5orf63, HSPE1P25, ANPEP, RPSAP5, STX8, RP11-447H19.4, RP11-134F2.8, NTSR1, SHC1, JHY, NDUFA11, LRP10, RPL36P16, ABLIM3, PRAF2,
PLCD3, BCAR3, MAP7D1, PRADC1, BMPER, RRAS, AVEN, GNAI2, SPMIP4, EHD1, PLOD1, NCOA5, KIF3C, RP11-510I21.1, CAVIN1, RP11-397E7.2, TRIP10, ZNF467, PLAU, RPSAP43, AMPD2, FBLIM1, ELK3, BOK, SLC9A1,
SH2D5, ENTREP3, ANTXR2, FAM20C, TFE3, NRP1, MMP1, HSBP1L1, HTRA1, RPL12P6, RELB, PACS1, CAMK2N2, SLC2A6, MMP14, PXN, TBC1D2, PML, SMTN, S100A4, CERCAM, TUBB6, RBM10, MARCHF4, SMPD1,
KDM8, EXT1, VASP, RP4-576H24.4, ALG1L1P, SPHK1, MOB3A, CAP1, LARP6, TRIOBP, PDLIM4, RTL8C, CANT1, TMEM184B, PSME3, GARS1, DAP, CTD-2349B8.1, BCAR1, TPCN1, MAP1A, APBB2, AC104843.3, SHFL, RGMB,
FUOM, RHOC, CDH13, ARHGAP22, BCL7C, CAV1, NTM, PHLDA3, RIN1, FN1, SNX29P2, EIF2S2P4, CCDC74BP1, GLIS2, DLGAP4, COASY, SPOCD1, PALM2AKAP2, CAPZB, GRINA, GPC1, ITGA5, DRAM1, IPO7P2, HOMER3,
RHOG, MAP2K3, TMEM115, FRMD8P1, TOR4A, OPTN, SH3GL1, PI4K2A, AC016739.2, QARS, BCL9L, KIRREL1, SLC16A3, LOXL1, RP11-216L13.17, CALD1, MICAL2, TSPAN5, ADAMTSL5, GLRA1, RP11-805F19.4, CPPED1, FTH1, SHB, STEAP3,
TGFB1I1, TSR3, CTDNEP1, PLXNA3, TRMT61A, ROBO3, CLIP2, CAMK2N1, EVC, FXYD5, SLC39A13, HMGA1P1, COTL1, MYOF, IKBIP, PLPPR2, TADA2B, GRK5, CHPF2, UBE2Z, POFUT2, SCAMP4, MVP, MAP4K4, EDF1,
EIF2AK4, CCDC85B, LY6E, ARPC2, TCEA1P2, MYO1C, CAPNS1, FTH1P7, CPTP, CCND1, MSANTD3, KRT16P6, VPS37B, PEA15, CDC42EP2, PBDC1, CHPF, CPT1A, PRNP, SCRN1, TWIST2, BCL2L1, UBALD2, GBA1, CDC42EP5,
ITGB1, HIC1, CD151, COPS7B, EPN3, PSG4, RP11-597D13.7, SCYL1, MED16, P3H3, WNT5B, TNFAIP1, ZFPL1, ZFAND3, FAM167B, SDF4, TRPC4AP, VASN, ZNF3, RELA, YIPF2, TEAD3, TRAM2, NIBAN2, ZNF358,
IGF2BP2, ECM1, LGALS1, ERGIC1, RCN1, STC2, SLC75A1, GAS6, TMEM132A, SEC61A1, RSU1P1, GNA11, PLBD2, USB1, COL6A2, SERPINE1, PLAGL2, UBTD1, CXCL1, NBL1, SCARA3, NSF, KCNG1, CDKN1A, ICAM1
